RNA import into nucleus
Aspergillus nidulans FGSC A4, Gene Ontology annotations

The import of RNA from the cytoplasm to the nucleus.

Identifier: GO:0006404
Synonyms: RNA import into cell nucleus; RNA transport from cytoplasm to nucleus; RNA-nucleus import
Parent terms: is a RNA transport; is a import into nucleus
Child terms with annotated genes: tRNA import into nucleus (2); snRNA import into nucleus (1)
Aspect: biological process
Evidence codes: IEA electronic annotation

Genes annotated directly (1):
- ANIA_04862 (GTPase-activating protein RNA1): involved in, IEA

Further genes annotated to more specific terms (3):
- ANIA_02238 (putative DnaJ domain protein Psi)
- ANIA_02731 (type I HSP40 co-chaperone YDJ1)
- ANIA_06591 (importin-alpha export receptor)
